GO term: regulation of type B pancreatic cell proliferation
Species: Mus musculus
Database: Gene Ontology annotations
Description: Any process that modulates the frequency, rate or extent of type B pancreatic cell proliferation.
Identifier: GO:0061469
Parent terms: is a regulation of epithelial cell proliferation
Regulates: regulates type B pancreatic cell proliferation
Child terms with annotated genes: negative regulation of type B pancreatic cell proliferation (2); positive regulation of type B pancreatic cell proliferation (3)
Aspect: biological process
Evidence codes: IDA direct assay; IEA electronic annotation; IMP mutant phenotype; ISO sequence orthology; ISS sequence or structural similarity

Genes annotated directly (8):
- Birc5 (baculoviral IAP repeat-containing 5): acts upstream of or within, IMP (regulates type B pancreatic cell proliferation) PMID:19644667
- Errfi1 (ERBB receptor feedback inhibitor 1): involved in, ISO; IEA
- Fmc1 (formation of mitochondrial complex V assembly factor 1): acts upstream of or within, IDA PMID:25912136
- Men1 (multiple endocrine neoplasia 1): involved in, ISO
- Nr1d1 (nuclear receptor subfamily 1, group D, member 1): involved in, IMP PMID:22166979
- Nr4a1 (nuclear receptor subfamily 4, group A, member 1): involved in, ISS; ISO
- Nr4a3 (nuclear receptor subfamily 4, group A, member 3): involved in, ISS; ISO
- Sgpp2 (sphingosine-1-phosphate phosphatase 2): involved in, IMP PMID:27059959

Further genes annotated to more specific terms (5):
- Wdr13 (WD repeat domain 13)
- Cartpt (CART prepropeptide)
- Ptprn (protein tyrosine phosphatase receptor type N)
- Nupr1 (nuclear protein transcription regulator 1)
- Reg1 (regenerating islet-derived 1)
